Tfap2c (transcription factor AP-2, gamma) (part 2 of 8)
Mus musculus, UniBind robust binding sites

Method: ChIP-seq peaks with a well-placed motif match, within 1000 bases of a transcription start site; from most of the collection's experiments

Genes with a site, most supported first, continued:
Fcna, Nacc2, Tmem250, Qsox2, Gpsm1, Sec16a, 0610009E02Rik, Egfl7, Gm20532, Agpat2, Surf6, Surf4, Stkld1, Cacfd1, Slc2a6, Vav2, Brd3, Gtf3c5, Ddx31, Gtf3c4, Rapgef1, Slc27a4, Cercam, ENSMUSG00000039798, Dync2i2,
Zdhhc12, Zer1, Tbc1d13, Kyat1, Lrrc8a, ENSMUSG00000100747, Phyhd1, Nup188, Dolk, Crat, Ptpa, Gm32316, Ntmt1, BC005624, Usp20, Fnbp1, Ncs1, Ass1, Fubp3, Gm13442, Ptges2, St6galnac4, St6galnac6, Ak1, Cdk9,
Mir2861, Mir3960, Sh2d3c, Tor2a, Garnl3, Zbtb34, Lmx1b, ENSMUSG00000052951, Mvb12b, C230014O12Rik, Pbx3, Mapkap1, Rabepk, Fbxw2, Psmd5, Phf19, Cntrl, Gsn, Ggta1, Dab2ip, Ttll11, Zbtb6, Rabgap1, Zbtb26, Dennd1a,
Lhx2, Nr6a1, Gm13474, Golga1, Scai, Ppp6c, Qtman, Rbm43, Nmi, Rif1, Arl5a, A430018G15Rik, Arl6ip6, Prpf40a, Gpd2, ENSMUSG00000054181, Pkp4, Ccdc148, Tanc1, Wdsub1, Baz2b, ENSMUSG00000086603, Marchf7, Rbms1, Tank,
Cobll1, ENSMUSG00000086881, Ppig, Tlk1, Dcaf17, Mettl8, Hat1, Pdk1, Map3k20, Cdca7, Sp3os, Gpr155, ENSMUSG00000087176, Chn1, Lnpk, ENSMUSG00000087205, Hnrnpa3, Gm24574, Nfe2l2, Agps, Rbm45, Prkra, Plekha3, Sestd1, Ube2e3,
Nckap1, ENSMUSG00000097187, Ube2l6, Mtch2, Kbtbd4, Ndufs3, Ptpmt1, ENSMUSG00000091037, Celf1, Nr1h3, Ddb2, Ckap5, Harbi1, Atg13, Mdk, ENSMUSG00000087018, Large2, Mapk8ip1, Chst1, ENSMUSG00000085976, Prdm11, Tspan18, Mir7001, Cd82, Ttc17,
2810002D19Rik, Traf6, Ldlrad3, Trim44, Elf5, Caprin1, Fbxo3, 4931422A03Rik, Cd59a, Depdc7, Prrg4, Rcn1, Mpped2, Kif18a, Lgr4, Slc12a6, ENSMUSG00000096764, Katnbl1, Emc7, Arhgap11a, Spred1, Eif2ak4, Srp14, Bmf, Inafm2,
Disp2, Bahd1, Rmdn3, Gchfr, Dnajc17, Zfyve19, Spint1, Rhov, Chac1, Ino80, Chp1, Exd1, Oip5os1, Itpka, Rpap1, Tyro3, Mapkbp1, Ehd4, Tmem87a, Ganc, Snap23, Cdan1, AV039307, Ttbk2, Ubr1,
Tmem62, ENSMUSG00000105465, Map1a, Pdia3, Catsper2, Serf2, Golm2, Gm14019, Ctdspl2, Mageb3, Spg11, Sord, ENSMUSG00000081219, Spata5l1, Myef2, Dut, Shc4, Eid1, Secisbp2l, Dtwd1, Fam227b, Gabpb1, ENSMUSG00000098024, Sppl2a, Itpripl1,
Stard7, ENSMUSG00000103957, Mrps5, Zfp661, Mal, Nphp1, Bub1, Bcl2l11, Morrbid, Mertk, Tmem87b, Zc3h8, Zc3h6, Gm10762, Gm14029, Slc20a1, Gm56350, Snord110, Idh3b, Ebf4, Vps16, Pced1a, Itpa, Slc4a11, Dnaaf9,
Adissp, ENSMUSG00000087405, Cenpb, Ap5s1, Smox, Gm14052, Slc23a2, Gm14051, Cds2, Gpcpd1, Chgb, Crls1, Gm14104, Jag1, Macrod2, Bfsp1, Dstn, Rrbp1, Kat14, Pet117, Sec23b, ENSMUSG00000001768, Insm1, Ralgapa2, Kiz,
Thbd, Gzf1, Apmap, Abhd12, Gins1, Fkbp1a, ENSMUSG00000087433, Trib3, Sox12, H13, Id1, Bcl2l1, Asxl1, 2500004C02Rik, Dnmt3b, ENSMUSG00000079000, Mapre1, Snta1, Cbfa2t2, E2f1, Zfp341, ENSMUSG00000097602, Chmp4b, Raly, 2310005A03Rik,
Map1lc3a, Trp53inp2, Ggt7, Acss2, Gss, ENSMUSG00000085010, Mmp24os1, Cep250, Spag4, Cpne1, Rbm12, Gm28036, Phf20, Cnbd2, Scand1, Gm14225, Dlgap4, Tgif2, 5730471H19Rik, Dsn1, Samhd1, Rbl1, Src, Blcap, Tgm2,
Snhg17, Ralgapb, Dhx35, Zhx3, Chd6, Gm45447, Srsf6, Ift52, Mybl2, Tox2, Oser1, ENSMUSG00000099632, Rims4, Ywhab, Tomm34, Sdc4, Dbndd2, Wfdc2, Dnttip1, Wfdc3, Ube2c, ENSMUSG00000086453, Acot8, Zswim3, Zswim1,
Spata25, Ctsa, Neurl2, Pltp, Pcif1, Zfp335, Zfp335os, Slc12a5, Ncoa5, Cdh22, Zfp334, Ncoa3, Gm11464, Znfx1, Zfas1, Gm25878, ENSMUSG00000098430, Kcnb1, 1110018N20Rik, Ptgis, B4galt5, Slc9a8, Ube2v1, ENSMUSG00000085914, Gm20431,
Peds1, Pard6b, Adnp, Mocs3, Dpm1, ENSMUSG00000093752, Nfatc2, Atp9a, Gm14261, Zfp64, Zfp217, Mims2, Aurka, Cstf1, Tfap2c, Rbm38, Pmepa1, Pmepa1os, Vapb, Npepl1, Gnas, Nelfcd, Ctsz, Lsm14b, Psma7,
Ss18l1, Osbpl2, Adrm1, Lama5, Rps21, Mir3091, Cables2, Rbbp8nl, Slco4a1, Mrgbp, Ythdf1, Arfgap1, Chrna4, Ppdpf, Helz2, Zbtb46, Dnajc5, Uckl1, Zfp512b, Samd10, Tcea2, Pex2, Zc2hc1a, Hey1, Tpd52,
Zbtb10, Zfp704, Fabp5, E2f5, Ca2, Ythdf3, Pde7a, ENSMUSG00000048106, Gyg1, Gm43672, Tbl1xr1, Nceh1, Fndc3b, Pld1, Sec62, ENSMUSG00000097786, Phc3, Skil, Zfp639, Mfn1, Actl6a, Ndufb5, Mrpl47, Fxr1, Gm43077,
Sox2, Acad9, Zfp267, Anxa5, 1810062G17Rik, Mir7009, Ccna2, Ankrd50, Intu, Hspa4l, Plk4, Pgrmc2, Gm6069, Jade1, Noct, Elf2, 4930577N17Rik, Mgarp, Rab33b, Gm38160, Foxo1, Gm20402, ENSMUSG00000085174, Frem2, Exosc8,
Alg5, Spart, Dclk1, Nbea, Rnf13, Pfn2, Serp1, Eif2a, ENSMUSG00000106553, Med12l, Arhgef26, Dhx36, Lekr1, ENSMUSG00000103620, Schip1, Kpna4, Serpini1, Pdcd10, Rapgef2, 6430573P05Rik, Pdgfc, Fhdc1, ENSMUSG00000074513, Gatb, ENSMUSG00000085527,
Glt28d2, Gm37240, ENSMUSG00000106508, Rps3a1, Gm37933, Etv3, Hdgf, Nes, Iqgap3, Mef2d, Pmf1, Lmna, Mex3a, Mir1905, Ubqln4, Lamtor2, Khdc4, Gm43714, Msto1, Ash1l, Dap3, Hcn3, Mtx1, Efna1, Efna4,
ENSMUSG00000097004, Gm15417, Cks1b, Shc1, Pygo2, Atp8b2, Crtc2, Slc27a3, Ints3, S100a13, S100a1, S100a3, S100a6, S100a11, S100a10, BC021767, Cgn, Zfp687, ENSMUSG00000085956, Vps72, Lysmd1, Scnm1, Sema6c, Cdc42se1, Mllt11,
Gm128, Cers2, ENSMUSG00000093424, Mcl1, Adamtsl4, Prpf3, Gm26594, Otud7b, Txnip, ENSMUSG00000087610, Pex11b, Gm42957, Pias3, Rnf115, Polr3c, Acp6, Bcl9, Prkab2, Pde4dip, Wars2, Igsf3, Mab21l3, Slc22a15, Vangl1, ENSMUSG00000089916,
Sike1, Csde1, Dennd2c, Magi3, Lrig2, ENSMUSG00000105659, Slc16a1, Ppm1j, Rhoc, Mov10, St7l, Capza1, Wnt2b, Cttnbp2nl, Lamtor5, Rbm15, Amigo1, Sort1, Gm12523, Gm43435, Wdr47, Gpsm2, Prpf38b, Eeig2, Prmt6,
Dph5, A930005H10Rik, Cdc14a, Rtca, Slc72a1, Slc35a3, Agl, Snx7, Alg14, Cnn3, Gm42928, Gm42929, Slc44a3, A530020G20Rik, Arhgap29, Gclm, ENSMUSG00000057359, Mir760, ENSMUSG00000105057, Bcar3, Usp53, Fam241a, Casp6, Cyp2u1, ENSMUSG00000097761,
Papss1, Npnt, Ube2d3, 4930539J05Rik, Manba, Nfkb1, Ppp3ca, Trmt10a, Mttp, Metap1, Eif4e, Mir1956, Rap1gds1, Pdlim5, Pkn2, Gm43646, Lmo4, Ddah1, Bcl10, 2410004B18Rik, Syde2, Lpar3, Spata1, Gng5, Adgrl2,
Gipc2, ENSMUSG00000097293, Fubp1, Usp33, Zzz3, Pigk, Acadm, Zranb2, ENSMUSG00000105834, Tmem68, Tgs1, Ubxn2b, Rab2a, Asph, ENSMUSG00000092724, ENSMUSG00000085558, Cfap418, ENSMUSG00000106355, Plekhf2, Ndufaf6, Gm11827, Trp53inp1, Esrp1, Virma, Rad54b,
Pdp1, 1700123M08Rik, Pip4p2, Tmem64, Decr1, Nbn, Cpne3, Wwp1, Ccnc, Ufl1, Map3k7, Ankrd6, 4933421O10Rik, Pm20d2, Pnrc1, Cnr1, Cfap206, Zfp292, Aco1, Rigi, Tzmp1, Topors, Ndufb6, Dnaja1, Mir207,
B4galt1, Nfx1, Ube2r2, Ubap1, Kif24, Nudt2, Fam219a, Dnai1, Gm12406, Enho, Dctn3, Phf24, Dnajb5, Unc13b, Rusc2, Ccdc107, Rmrp, Tln1, Creb3, Gba2, Rgp1, Fam221b, Tmem8b, Hrct1, Reck,
Ccin, Clta, Gne, Melk, Fbxo10, Frmpd1, Dcaf10, Slc25a51, Shb, Ncbp1, Tstd2, Anp32b, Nans, Tbc1d2, Anks6, Tgfbr1, Alg2, Sec61b, Nr4a3, Erp44, Invs, Tex10, Slc44a1, Tmem38b, Ctnnal1,
Tmem245, Epb41l4b, Txn1, Lpar1, Dnajc25, ENSMUSG00000092345, Susd1, Ptbp3, ENSMUSG00000046145, E130308A19Rik, Snx30, Alad, Rgs3, Tmem268, Trim32, Kdm4c, ENSMUSG00000085482, Nfib, Snapc3, Psip1, Ccdc171, Cntln, Rraga, Haus6, Plin2,
Dennd4c, Acer2, Klhl9, Gm26566, Tusc1, Junos, Nfia, Tm2d1, ENSMUSG00000088548, Patj, Kank4, Usp1, Alg6, E130102H24Rik, Dnajc6, Leprot, Mier1, Oma1, Prkaa2, Usp24, Ttc4, Gm12746, Ndc1, Glis1, ENSMUSG00000092723,
Cpt2, Coa7, Shisal2a, Tut4, Cc2d1b, Gm12743, Btf3l4, Eps15, Ttc39a, Rnf11, Cdkn2c, Faf1, Dmrta2, ENSMUSG00000085256, Foxd2, Foxd2os, Efcab14, Mob3c, Mknk1, Nsun4, ENSMUSG00000028700, Mast2, Ipp, Gpbp1l1, Prdx1,
Tesk2, Hectd3, Tmem53, Armh1, Slc6a9, B4galt2, Gm12841, Ipo13, St3gal3, Hyi, Med8, Szt2, Elovl1, Svbp, P3h1, AU022252, Ppcs, Zmynd12, Foxj3, Ctps1, Kcnq4, Nfyc, Rims3, Cap1, Mycl,
Pabpc4, Macf1, Akirin1, Rragc, Gm12905, Fhl3, Yrdc, 1110065P20Rik, Gnl2, Grik3, Oscp1, Stk40, Eva1b, Mnmip1, Thrap3, Ago3, AU040320, Ncdn, Sfpq, Zmym1, Zmym6, Smim12, Gja4, Gjb3, Nkain1,
Srsf4, Tmem200b, Epb41, ENSMUSG00000070717, Gmeb1, Trnau1ap, Phactr4, Atp5if1, Gm12999, Ppp1r8, Fam76a, Fgr, Ahdc1, Gpr3, Map3k6, Trnp1, Zdhhc18, Pigv, Arid1a, Rps6ka1, Hmgn2, Lin28a, Gm13061, Crybg2, Cnksr1,
Slc30a2, Extl1, Pafah2, Paqr7, Aunip, Mtfr1l, Selenon, Man1c1, Ldlrap1, Rsrp1, Syf2, Clic4, Srrm1, Ifnlr1, Srsf10, Fuca1, Hmgcl, Gale, Pithd1, Eloa, Id3, Tcea3, Zfp46, Hnrnpr, ENSMUSG00000066178,
Luzp1, Kdm1a, Epha8, Zbtb40, ENSMUSG00000085833, Cdc42, Hspg2, Rap1gap, Rap1gapos, Alpl, Ece1, Hp1bp3, ENSMUSG00000078519, Sh2d5, Kif17, Pink1, ENSMUSG00000098364, Cda, Tmco4, Capzb, Gm52956, Ubr4, Iffo2, Aldh4a1, Gm13027,
Crocc, Necap2, ENSMUSG00000103366, Zbtb17, Spen, ENSMUSG00000048406, Fblim1, Agmat, Dnajc16, Casp9, Efhd2, Gm29367, 4930455G09Rik, Tmem51, Tmem51os1, Kazn, Tnfrsf1b, Camta1, Nol9, Tas1r1, Espn, Acot7, Gpr153, Icmt, Wrap73,
Prdm16, Prxl2b, Rer1, Morn1, Ski, Tmem52, Gnb1, Nadk, Slc35e2, Mib2, Tmem240, 1500002C15Rik, Atad3a, Atad3aos, Mrpl20, Aurkaip1, Mxra8, Mxra8os, Dvl1, Ints11, Cptp, Ube2j2, Agrn, Plekhn1, Pex1,
Rbm48, Gatad1, Dbf4, Slc25a40, Rundc3b, Abcb1b, Gm5106, Crot, ENSMUSG00000099209, Gm37153, Tmem243, Gm29254, Phtf2, Tmem60, Ptpn12, Napepld, Pmpcb, Pus7, Rint1, Hycc1, Kcnh2, Fastk, Tmub1, ENSMUSG00000105858, Agap3,
ENSMUSG00000104190, Abcf2, Smarcd3, 1700096K18Rik, ENSMUSG00000090671, Paxip1, Lmbr1, ENSMUSG00000097561, Ube3c, Dnajb6, ENSMUSG00000053121, Hadha, Hadhb, Selenoi, Kcnk3, Cenpa, Dpysl5, Tmem214, Slc5a6, Atraid, Cad, Trim54, Gtf3c2, ENSMUSG00000101678, Zfp513,
Nrbp1, Gm9970, Krtcap3, Gpn1, ENSMUSG00000107142, Gm10463, Fosl2, Prr14l, Depdc5, Ywhah, Gm43851, Fam53a, ENSMUSG00000097271, Tmem129, Tacc3, Letm1, Nsd2, Mxd4, Rnf4, Fam193a, Sh3bp2, Add1, Mir7036b, Nop14, Grk4,
Htt, Lrpap1, Afap1, Tbc1d14, D5Ertd579e, Bloc1s4, Gm43701, Msx1, Rab28, Bod1l, Cpeb2, Fbxl5, Gm43182, Gm43184, Gm43183, Prom1, Tapt1, Gm42984, Lap3, Med28, Lcorl, ENSMUSG00000105459, Adgra3, Gm42460, Dhx15,
9230114K14Rik, Slc34a2, ENSMUSG00000090642, Sel1l3, Smim20, Rbpj, Arap2, Pgcka1, Rell1, Pgm2, Tbc1d1, Klf3, ENSMUSG00000097640, ENSMUSG00000106205, Fam114a1, Mir574, Rfc1, Ugdh, Ube2k, Pds5a, N4bp2, ENSMUSG00000106978, Rbm47, Gm26725, ENSMUSG00000106706,
Limch1, Bend4, ENSMUSG00000097840, Slain2, ENSMUSG00000052154, Sgcb, Gm43799, Rasl11b, Lnx1, Pdgfra, Gm42803, Clock, Gm7467, Cep135, Aasdh, Ppat, Paics, Hopx, ENSMUSG00000087541, Rest, Uba6, Rufy3, Cox18, Gm42530, Mthfd2l,
Parm1, Cdkl2, Uso1, Naaa, Nup54, Scarb2, Ccdc158, Shroom3, Sowahb, Septin11, 2010109A12Rik, Ccni, Cnot6l, Fras1, Anxa3, Bmp2k, Gm9484, ENSMUSG00000045238, ENSMUSG00000089809, Vamp9, Hnrnpd, Enoph1, Hnrnpdl, Tmem150c, Sec31a,
5430416N02Rik, ENSMUSG00000098711, ENSMUSG00000098793, Gm42690, Lin54, ENSMUSG00000088742, Abraxas1, Gm43514, Gpat3, Nkx6-1, Cds1, Aff1, Nudt9, Gm43545, Lrrc8d, Zfp326, Hfm1, Cdc7, Gm43592, Ccdc18, Tmed5, Dr1, Pigg, Gm43081, Idua,
Fgfrl1, Pole, Pxmp2, Fbrsl1, Ep400, Gm15559, Ulk1, Chek2, Hscb, Ttc28, Pitpnb, ENSMUSG00000099219, Gm27680, Gm26953, ENSMUSG00000098395, ENSMUSG00000099235, Tpst2, Tfip11, Lhfpl7, Ficd, Coro1c, Ssh1, Alkbh2, Acacb, Kctd10,
Ube3b, Mmab, Mvk, Git2, Gm57857, Oasl2, Acads, Dynll1, ENSMUSG00000086368, Srsf9, Cox6a1, ENSMUSG00000107288, ENSMUSG00000107353, Sirt4, ENSMUSG00000081282, Gcn1, Bicdl1, Hspb8, Pebp1, Vsig10, ENSMUSG00000072688, Wsb2, Fbxo21, ENSMUSG00000088085, Hrk,
Tbx3, Plbd2, Slc8b1, Drc10, Tpcn1, Rasal1, Ptpn11, Rpl6, Gm26205, Hectd4, Naa25, Tmem116, Erp29, Mapkapk5, Adam1a, Gm42878, Acad12, Atxn2, Sh2b3, Pheta1, ENSMUSG00000104719, Cux2, Ppp1cc, Vps29, Rad9b,
Fam216a, Gpn3, P2rx4, Camkk2, Gm43684, Anapc5, Kdm2b, Tmem120b, Gm38102, AI480526, 4932422M17Rik, Mlxip, Gm15747, Clip1, Gm43797, Gm42651, Zcchc8, Denr, Abcb9, Arl6ip4, Pitpnm2, Mphosph9, Mtrfr, Sbno1, ENSMUSG00000099144,
Gm37415, Kmt5a, Rilpl1, Gm43034, Ddx55, Ccdc92, Zfp664, Ncor2, Scarb1, Ubc, Gm10382, Bri3bp, Slc15a4, Gm43474, Fzd10os, Fzd10, Stx2, Ran, Mmp17, Mrps17, Nipsnap2, Psph, Chchd2l2, Asl, Crcp,
Tpst1, Rabgef1, Auts2, Eif4h, Limk1, Cldn4, Cldn3, Wbscr25, Abhd11os, Bud23, Dnajc30, Tbl2, Bcl7b, Baz1b, Fzd9, Pom121, Hip1, Rhbdd2, Tmem120a, Ywhag, Dtx2, Prkrip1, Sh2b2, Cux1, Fis1,
Plod3, Znhit1, Ap1s1, Serpine1, ENSMUSG00000106190, Slc12a9, Epo, Gnb2, ENSMUSG00000090873, Gm36266, Irs3, Nyap1, Ppp1r35, Mepce, Zcwpw1, Ap4m1, Mcm7, Fam20c, Pdgfa, 6330403L08Rik, Dnaaf5, ENSMUSG00000086873, Sun1, ENSMUSG00000106127, Get4,
Adap1, Gpr146, Mafk, Mad1l1, Chst12, Ttyh3, Iqce, Brat1, Gna12, Wipi2, Actb, Fscn1, Zfp316, Daglb, Rac1, Fam220a, Smim10l3, Usp42, Ccz1, ENSMUSG00000093856, Bhlha15, Tecpr1, Gm43267, Bri3, Baiap2l1,
Dmrt1i, Arpc1b, Ptcd1, Cpsf4, Usp12, Rpl21, Rasl11a, Lnx2, Polr1d, Gsx1, Cdx2, Pan3, Flt1, Ubl3, Uspl1, Mm2pr, Hsph1, Fry, Pds5b, Casd1, Ppp1r9a, Slc25a13, C1galt1, Glcci1, A430035B10Rik,
Tes, Gm15473, St7, ENSMUSG00000098567, ENSMUSG00000098874, Fam3c, Zfp800, Arf5, Snd1, Hilpda, Calu, Ccdc136, ENSMUSG00000092956, Flnc, Irf5, Tspan33, Smo, Ahcyl2, Strip2, Nrf1, Cep41, Copg2, ENSMUSG00000085321, Lncpint, Gm37728,
2210408F21Rik, Lrguk, Cald1, Agbl3, Cnot4, Nup205, Trim24, D630045J12Rik, Zc3hav1l, Ift56, Fmc1, Luc7l2, Hipk2, Gm23010, Parp12, 4930599N23Rik, Mkrn1, Gm10244, Dennd2a, Adck2, Braf, Gstk1, Zyx, Tcaf1, Cul1,
ENSMUSG00000052241, Ezh2, Zfp282, Zfp212, Lrrc61, Zfp775, Aoc1l1, Malsu1, Igf2bp3, Tra2a, Ccdc126, Fam221a, Stk31, Osbpl3, Spmip4, Nfe2l3, Cbx3, Skap2, Gm44077, Hoxa1, Hotairm1, ENSMUSG00000098537, Hoxa10, Hoxa13, ENSMUSG00000098484,
Hibadh, Jazf1, Creb5, Chn2, Prr15, 9130019P16Rik, Wipf3, Scrn1, Plekha8, Mturn, Gm28402, Ggct, Avl9, Kbtbd2, ENSMUSG00000108080, Fkbp9, Pyurf, Lancl2, Herc3, Tigd2, Ccser1, ENSMUSG00000097924, Gng12, ENSMUSG00000053442, Gadd45a,
E230016M11Rik, Rpia, Krcc1, Mir8112, Kdm3a, Kcmf1, Tmsb10, ENSMUSG00000107440, Gcfc2, Aup1, Htra2, Mogs, Mob1a, Bola3, Tet3, Dysf, Cct7, Pradc1, Alms1, Add2, Tgfa, Timcc, Pcbp1, 1600020E01Rik, Mxd1,
Snrnp27, Gmcl1, Gm44036, Anxa4, Rab43, Hmces, Gm26636, ENSMUSG00000108227, Rpn1, ENSMUSG00000108010, Eefsec, ENSMUSG00000107561, Mgll, ENSMUSG00000097730, Abtb1, Gm15612, Tpra1, Gm44178, Txnrd3, Zxdc, Slc41a3, Iqsec1, Xpc, Lsm3, Nr2c2,
Adamts9, ENSMUSG00000045095, Lrig1, Suclg2, Eogt, Gm44065, Uba3, Gm20696, Eif4e3, Gpr27, Rybp, Gm23234, Pdzrn3, Setmar, Itpr1, Edem1, Rad18, Thumpd3, Gm43868, Setd5, Gt(ROSA)26Sor, Mtmr14, Brpf1, Gm43935, Ogg1,
Gm15492, Camk1, Tada3, Arpc4, Il17re, Creld1, Fancd2os, Vhl, Gm43912, Tatdn2, Hrh1, Vgll4, Pparg, Raf1, ENSMUSG00000107994, Plxnd1, Tmcc1, ENSMUSG00000092625, Zfand4, Gm44103, Marchf8, Gm44957, Rassf4, Zfp637, Hnrnpf,
ENSMUSG00000042087, Gm43863, Rasgef1a, Fbxl14, Erc1, Rad52, ENSMUSG00000097831, Wnk1, B4galnt3, Kdm5a, Rimklb, Pex5, Gm15884, Ptpn6, Gm20531, Atn1, Gm45234, Eno2, Spsb2, Cdca3, Usp5, Gpr162, Ptms, Mlf2, Zfp384,
Mir7045, Gapdh, Mrpl51, Tapbpl, Ltbr, Plekhg6, Cd9, ENSMUSG00000101162, Rad51ap1, Ferry3, ENSMUSG00000056771, Fkbp4, Gm10069, Smim10l1, Etv6, Lrp6, Dusp16, Crebl2, Cdkn1b, Gprc5a, Plbd1, Art4, Plekha5, Aebp2, Pyroxd1,
Kcnj8, C2cd5, Etnk1, Bhlhe41, Caprin2, Sinhcaf, Tsen34, Mboat7, Ppp1r12c, Zfp524, Fiz1, Gm44973, Zfp784, U2af2, Zfp787, Gm45841, Zfp667, Zfp78, Zfp28, Zim1, Zfp606, Zscan18, ENSMUSG00000109594, Zfp446, Trim28,
Ube2m, Nlrp5-ps, Napa, Dhx34, Inafm1, Ccdc9, Arhgap35, Gm29443, Strn4, Fkrp, Dact3, 9330104G04Rik, Pnma8b, Ppp5c, Hif3a, Irf2bp1, Sympk, Foxa3, Six5, Meiosin, Fbxo46, Qpctl, Snrpd2, Eml2, Mir330,
Gpr4, Opa3, Vasp, Rtn2, Gm44698, ENSMUSG00000108854, Ercc2, Klc3, Mark4, Bloc1s3, Trappc6a, Ppp1r37, Gemin7, Zfp296, Relb, Cblc, Gm16174, Bcl3, Zfp180, Plaur, Cadm4, Zfp428, Xrcc1, Rabac1, Zfp574,
Dedd2, ENSMUSG00000108523, Zfp526, Cic, Pafah1b3, 4732471J01Rik, Lipe, Bckdha, Exosc5, B9d2, Hnrnpul1, Egln2, Mia, Gm21983, Itpkc, ENSMUSG00000084974, Numbl, Ltbp4, Sertad3, Pld3, 2310022A10Rik, Map3k10, Zfp60, Dyrk1b, Eid2,
Eid2b, Supt5, Rps16, ENSMUSG00000077711, Plekhg2, Zfp36, Gm44710, Paf1, Med29, Gmfg, Samd4b, Acp7, Fbxo27, Fbxo17, Hnrnpl, Gm44702, Capn12, Actn4, Map4k1, Eif3k, Fam98c, ENSMUSG00000099098, Psmd8, Catsperg1, Yif1b,
2200002D01Rik, Ppp1r14a, Zfp27, Mir7668, Zfp383, Zfp74, ENSMUSG00000063623, Zfp568, Cox7a1, Capns1, 1700020L13Rik, Wdr62, Aplp1, Arhgap33, Hspb6, Proser3, Mir9769, Kmt2b, Mir3569, Cox6b1, Usf2, Gm17077, Lsr, Fam187b, Fxyd5,
Scn1b, Gramd1a, Wtip, Uba2, Garre1, Kctd15, Chst8, Cebpg, ENSMUSG00000108333, Lrp3, Rhpn2, Nudt19, ENSMUSG00000097509, Ankrd27, Rgs9bp, Pdcd5, Dpy19l3, Zfp507, E130304I02Rik, Uri1, Ccne1, Plekhf1, Gm33989, AW146154, Gm20449,
Etfb, Etfbl, Zfp175, 1700028J19Rik, 2410002F23Rik, Gm28496, Josd2, Emc10, Garin5a, Atf5, ENSMUSG00000074141, Nup62, Rras, Pih1d1, Aldh16a1, Slc17a7, Tead2, Slc6a16, Slc6a21, Trpm4, Kcna7, Ntf5, Ruvbl2, Bax, Plekha4,
Ppp1r15a, Bcat2, Dbp, Grin2d, Odad1, Abcc6, Sergef, Gtf2h1, Hps5, Tsg101, Uevld, Tmem86a, Gm45474, E2f8, Gm2788, Gm37613, Htatip2, Tubgcp5, Cyfip1, Nipa2, ENSMUSG00000087178, Nipa1, Ube3a, Klf13, Tjp1,
Tars3, Tm2d3, Pcsk6, Gm20684, Snrpa1, Mef2a, 4833412C05Rik, Igf1r, Gm44686, Aen, Mfge8, Abhd2, ENSMUSG00000108387, Polg, ENSMUSG00000108599, Mesp2, Zfp710, Cib1, Gdpgp1, Ngrn, Prc1, Man2a2, Furin, Zscan2, Zfp592,
Gm44899, Gm44967, Alpk3, Btbd1, ENSMUSG00000109383, Tlnrd1, Mesd, Gm49493, Abhd17c, Fah, Zfand6, 2610206C17Rik, Fzd4, Eed, E230029C05Rik, Picalm, 2310010J17Rik, Tmem126a, Gm44907, Tmem126b, Pcf11, Ddias, Prcp, Gm15416, C230038L03Rik,
Nars2, Gab2, Ints4, Rsf1, Aamdc, Aqp11, Pak1, Capn5, ENSMUSG00000097749, Acer3, Gm44507, Thap12, ENSMUSG00000086477, Serpinh1, Rnf169, Pold3, Pgm2l1, Gm34821, Ucp2, Coa4, Arhgef17, Fchsd2, Atg16l2, Stard10, Arap1,
ENSMUSG00000073985, Inppl1, Folr1, Lrrc51, Numa1, Pgap2, Nup98, Rhog, Stim1, Trim6, Fhip1b, Gm45885, Cavin3, Gm45667, Smpd1, Trim3, Rrp8, Ilk, Taf10, Mrpl17, Ppfibp2, Cyb5r2, Tub, Lmo1, Trim66,
Scube2, Dennd5a, Zfp143, ENSMUSG00000073867, Wee1, Swap70, Sbf2, Zbed5-ps, Galnt18, Usp47, Parva, Tead1, ENSMUSG00000085945, Rassf10, Bmal1, Far1, Rras2, 1110004F10Rik, ENSMUSG00000087621, Plekha7, Pik3c2a, ENSMUSG00000108461, Smg1, 4930583K01Rik, Itpripl2,
Tmc5, Gde1, Knop1, Iqck, Rexo5, Eri2, Mosmo, ENSMUSG00000097343, Slc68a2, Cdr2, Mettl9, ENSMUSG00000053358, Ndufab1, Rbbp6, ENSMUSG00000108452, Tnrc6a, Arhgap17, Lcmt1, Nsmce1, Katnip, Gtf3c1, Xpo6, Spns1, Rabep2, Tufm,
Atxn2l, Sgf29, 2510046G10Rik, Bola2, Slx1b, Mapk3, Ypel3, ENSMUSG00000055323, Tlcd3b, Cdipt, Cdiptos, Pagr1a, Pagr1b, Maz, Kif22, Mylpf, Tbc1d10b, Zfp553, Zfp771, Zfp768, Zfp688, Fbrs, Gm39090, Bcl7c, Mir762,
Fbxl19, Orai3, Setd1a, Stx4a, Gm21974, Vkorc1, Prss36, Fus, Itgad, Rusf1, Inpp5f, Fgfr2, Tacc2, Plekha1, ENSMUSG00000086108, Htra1, Pstk, Chst15, Gm10584, Oat, Fam53b, Abraxas2, Zranb1, Dock1, Ebf3,
9430038I01Rik, Glrx3, Ppp2r2d, Mapk1ip1, Bnip3, Dpysl4, Pwwp2b, Nkx6-2, Fuom, Paox, Mtg1, Bet1l, Ric8a, Sirt3, Psmd13, Pkp3, Sigirr, Ptdss2, Rassf7, Cdhr5, Sct, Eps8l2, Gatd1, Slc25a22, Pnpla2,
Cd151, Gm10575, Tspan4, Ap2a2, Mob2, Dusp8, ENSMUSG00000109958, ENSMUSG00000109936, Ctsd, Syt8, Lsp1, Cd81, R74862, Kcnq1, Nap1l4, Tnfrsf22, Nadsyn1, Dhcr7, Ppfia1, Fadd, LTO1, Bc1, Arhgef18, Saxo5, Rps23rg1,
Stxbp2, Trappc5, Gm45231, Map2k7, Gm49320, Ccl25, Elavl1, Gm7461, Gm6410, Col4a1, Col4a2, Naxd, Ing1, Ankrd10, Mir7238, Arhgef7, ENSMUSG00000109582, Grtp1, ENSMUSG00000099338, Slc9d1, Dcun1d2, ENSMUSG00000107742, Tfdp1, Champ1, Fbxo25,
Arhgef10, Mcph1, Agpat5, Gm10060, 6820431F20Rik, Nek3, Ckap2, Vps36, Slc25a15, 1810012K16Rik, Smim19, Slc20a2, Vdac3, Kat6a, Gm15816, Gins4, Golga7, Gm45412, Adam9, Tm2d2, Plekha2, ENSMUSG00000110148, Tacc1, Letm2, ENSMUSG00000043794,
Nsd3, Gm24992, Plpp5, Ddhd2, Gm17484, Lsm1, Bag4, Hgsnat, Fnta, Rnf170, Hook3, Gm45692, Zfp703, Erlin2, Plpbp, ENSMUSG00000091154, Adgra2, Rab11fip1, Eif4ebp1, Rnf122, Mak16, Pofut3, Nrg1, Wrn, Purg,
Ppp2cb, Ubxn8, Gsr, Dusp4, Eri1, Cldn23, 5430403N17Rik, Prag1, Lonrf1, Dlc1, Tusc3, Zdhhc2, Mtmr7, Mtus1, Zfp42, Ankrd37, Snx25, Gm15634, Casp3, Primpol, Stox2, Gm45576, Ing2, ENSMUSG00000074357, Cdkn2aip,
Wwc2, Dctd, Hmgb2, Galnt7, ENSMUSG00000110289, Palld, Msmo1, Klhl2, Naf1, Csgalnact1, Atp6v1b2, Slc18a1, Zfp869, Zfp963, Gmip, Lpar2, Yjefn3, Ndufa13, Tssk6, Gatad2a, Slc25a42, Armc6, Sugp2, Upf1, Klhl26,
Crlf1, Rex1bd, Uba52, Ell, Isyna1, Ssbp4, Gm45546, Pgpep1, Jund, ENSMUSG00000080058, Pik3r2, ENSMUSG00000100691, Mast3, Arrdc2, Map1s, Myo9b, Haus8, Use1, Ocel1, Nr2f6, Ano8, Bst2, Tmem221, Slc27a1, Colgalt1,
Jak3, Tpm4, Fam32a, Ap1m1, Klf2, Calr3, 1700030K09Rik, Slc35e1, ENSMUSG00000097000, Sin3b, Large1, Tom1, Gm45822, Hmox1, Nr3c2, Arhgap10, ENSMUSG00000097882, Lsm6, Mmaa, ENSMUSG00000097174, Otud4, Anapc10, Abce1, Gab1, ENSMUSG00000109587,
Usp38, Elmod2, Scoc, Tecr, Dnajb1, Gipc1, Pkn1, Adgrl1, Samd1, Misp3, Mir1199, Rfx1, C330011M18Rik, Gm26887, Zswim4, Nacc1, Nfix, ENSMUSG00000087685, ENSMUSG00000003812, Rnaseh2a, ENSMUSG00000118643, Trir, Dhps, Zfp791, Gpt2,
Dnaja2, Neto2, Mir8109, Itfg1, Phkb, Lonp2, N4bp1, ENSMUSG00000098434, Zfp423, Cnep1r1, Adcy7, Nod2, Cyld, Gm45640, Gm6658, Aktip, Lpcat2, ENSMUSG00000109669, Gm30606, Mt2, Gm45774, Slc12a3, Herpud1, Gm15890, Cpne2,
Psme3ip1, Rspry1, Pllp, Cx3cl1, Dok4, Kifc3, Usb1, Zfp319, Cfap20, ENSMUSG00000110661, Bean1, Tk2, Cklf, Cmtm3, Dync1li2, ENSMUSG00000110630, Pdp2, Cbfb, ENSMUSG00000064494, Hsf4, Matcap1, ENSMUSG00000110611, Fhod1, Slc9a5, Ripor1,
Ctcf, Agrp, Gm5914, Slc12a4, Slc7a6, Smpd3, Zfp90, Cdh1, Utp4, Chtf8, Derpc, Sntb2, Vps4a, Gm16208, Terf2, Mir7075, Psmd7, Zfhx3, Txnl4b, Dhx38, Ist1, Zfp821, Atxn1l, Phlpp2, Gm17344,
Mtss2, St3gal2, Ddx19b, Rfwd3, Znrf1, Bcar1, Cfdp1, Chst5, Gcsh, Gan, Cmip, Mphosph6, ENSMUSG00000074065, Hsbp1, Mlycd, Osgin1, Necab2, Mbtps1, Dnaaf1, Hsdl1, Cotl1, Klhl36, Usp10, ENSMUSG00000092329, Cibar2,
Gse1, Gins2, ENSMUSG00000097773, Irf8, Zcchc14, Gm27030, Klhdc4, Slc7a5, ENSMUSG00000074052, Banp, Gm27011, Zfpm1, Zc3h18, Mvd, Snai3, Piezo1, Cdt1, Aprt, A530010L16Rik, Gm45894, Chmp1a, Spata33, Tcf25, Afg3l1, Rab4a,
Ccsap, Nup133, Gm45890, Taf5l, Galnt2, Pgbd5, Cog2, 2310022B05Rik, Arv1, Ttc13, Egln1, Slc35f3, Gm26759, Irf2bp2, ENSMUSG00000110498, Pard3, Msantd4, Dync2h1, Dcun1d5, Tmem123, Birc2, Yap1, Gm45494, Cep126, Arhgap42,
Mtmr2, Cep57, Fam76b, Sesn3, Endod1, Cwc15, Kdm4d, Amotl1, Fut4, Panx1, Bkgd, Taf1d, Fbxl12, Ubl5, Pin1, Olfm2, Col5a3, Dnmt1, S1pr2, Mrpl4, Icam4, Fdx2, Gm49373, Tyk2, Pde4a,
S1pr5, Gm48303, Kri1, Cdkn2d, Slc44a2, Carm1, Smarca4, Ldlr, Kank2, Ccdc159, Tmem205, Zfp653, Gm16845, Gm49318, Zfp810, Anln, Rp9, Bbs9, Bmper, Dpy19l1, Gm47772, Tbx20, ENSMUSG00000111275, Herpud2, Gm29642,
Septin7, Acad8, Thyn1, Adamts8, Aplp2, Prdm10, 4930517E14Rik, Rpusd4, Sir2l1, Hyls1, Pate2, Tmem218, Msantd2, Tbrg1, Gramd1b, Hspa8, Sorl1, Nectin1, Usp2, Cbl, Hinfp, Dpagt1, ENSMUSG00000105072, Hmbs, Cenatac,
Bcl9l, Gm47205, Tmem25, Gm48702, Kmt2a, ENSMUSG00000110773, Atp5mg, ENSMUSG00000111082, 4833428L15Rik, Cep164, Pcsk7, Rnf214, Sidt2, A830035O19Rik, Pafah1b2, Sik3, 4930448E22Rik, Cadm1, Usp28, Sdhd, Timm8b, Dlat, Cryab, Hspb2, Fdxacb1,
Cfap68, Sik2, Rdx, Zc3h12c, Poglut3, Psma4, AY074887, Ube2q2, Isl2, Gm17226, Scaper, Gm7435, Rcn2, Pstpip1, Tspan3, Imp3, Ptpn9, Sin3a, Prmt2ip, Rpp25, Cox5a, Ulk3, Arid3b, Sema7a, Stoml1,
Cd276, ENSMUSG00000103486, Neo1, Adpgk, Arih1, Hexa, Celf6, Pkm, Gramd2a, Myo9a, Senp8, Lrrc49, Uaca, Kif23, Fem1b, Cln6, Pias1, 2300009A05Rik, Gm16759, Smad6, Map2k1, Tipin, Dis3l, Ints14, Dpp8,
Igdcc4, Kbtbd13, Plekho2, Rbpms2, Ppib, Snx22, Usp3, Aph1b, Aph1c, Gm17098, Rab8b, Lactb, Tpm1, Tln2, Ice2, Anxa2, Bnip2, Gm28731, Adam10, Aldh1a2, Polr2m, Cgnl1, Tex9, Nedd4, Pygo1,
Ccpg1, Pierce2, Rab27a, Atosa, Arpp19, Myo5a, Mapk6, 4933433G15Rik, Tmod3, Lrrc1, Gclc, Elovl5, Col12a1, Cdc50a, 4930429F24Rik, Myo6, Irak1bp1, Phip, Sh3bgrl2, Tent5a, Dop1a, Snap91, ENSMUSG00000103710, Nt5e, Snx14,
Syncrip, Morf4l1, Adamts7, Plod2, B430319G15Rik, Dipk2a, U2surp, Gm28424, Trpc1, Pls1, Atr, 1700065D16Rik, Xrn1, ENSMUSG00000097777, Tfdp2, Atp1b3, Rnf7, Lrrc78, Rasa2, Pxylp1, Slc25a36, Foxl2, Foxl2os, Faim, Pik3cb,
Esyt3, Mras, Dzip1l, Stag1, Pccb, Msl2, Ppp2r3a, Cep63, Anapc13, Amotl2, Gm47416, Slco2a1, Cdv3, Tmem108, Dnajc13, Gm37563, Acp3, Gm28548, Nudt16, Aste1, Nek11, Wdr82, Ppm1m, Twf2, Alas1,
Gm33564, Dusp7, Acy1, Abhd14b, Abhd14a, Pcbp4, Gm28959, Gpr62, Parp3, Grm2, Dcaf1, Rbm15b, Dock3, ENSMUSG00000092963, Mapkapk3, 6430571L13Rik, Tmem115, Rassf1, Hyal2, Gm9917, Sema3b, Gnai2, Rbm6, Inka1, Apeh,
Dag1, Amt, Rhoa, Tcta, Gpx1, Klhdc8b, Ccdc71, Qrich1, Impdh2, Ndufaf3, ENSMUSG00000092915, ENSMUSG00000103103, Mir191, Dalrd3, Arih2, Slc25a20, Ip6k2, Celsr3, Uqcrc1, Shisa5, Trex1, Ccdc51, Tma7, Map4, Dhx30,
Smarcc1, Klhl18, Kif9, Setd2, Nbeal2, Pth1r, Als2cl, Tmie, Clasp2, Ubp1, Fbxl2, Crtap, Glb1, Tmppe, Trim71, Dync1li1, Cmtm6, Cmtm7, Gpd1l, Stt3b, Tgfbr2, Cmc1, Gm17399, Golga4, Itga9,
Ctdspl, Gm2415, Vill, Plcd1, Oxsr1, Xylb, Acvr2b, Scn5a, Wdr48, Gm2449, Gorasp1, Ttc21a, Csrnp1, ENSMUSG00000111639, Slc25a38, Eif1b, D830035M03Rik, Vipr1, Lyzl4, Zbtb47, ENSMUSG00000097820, Snrk, Ano10, Abhd5, ENSMUSG00000093598,
Tmem42, Gm9856, Gm49323, Exosc7, Zdhhc3, Tmem158, Lztfl1, Usp27x, Gm14379, Plp2, Wdr45, Gm45208, Kcnd1, Hdac6, 5730405O15Rik, Usp9x, Ddx3x, Jade3, Usp11, Mir5617, Pgrmc1, Slc25a43, Upf3b, Gm9, Firre,
Hprt1, Mmgt1, Fmr1, ENSMUSG00000098736, Cd99l2, Prrg3, Zfp275, Dusp9, Bcap31, Abcd1, Fam50a, Mpp1, ENSMUSG00000082244, Tbl1x, Zfx, Klhl15, Yipf6, Snx12, Med12, Phka1, Cenpi, Rnf128, Rbm41, Prps1, Psmd10,
Atg4a, Tmem164, Alg13, Fgd1, Phf8, Shroom2, Nbdy, ENSMUSG00000109128, ENSMUSG00000081222, Pdha1, Rbbp7, Ctps2, Zrsr2, Fancb, Mospd2, Tceanc, Mid1, Gm7341, Xkr4, Gm37381, Sox17, Gm37587, ENSMUSG00000098104, Gm6123, Mrpl15
